Organism: Bos taurus
Source: Gene Ontology annotations
Aspect: biological process
Evidence codes: IBA biological aspect of ancestor; IEA electronic annotation; ISS sequence or structural similarity

Genes annotated directly (2):
- FHIP1B (FHF complex subunit HOOK interacting protein 1B): involved in, ISS; IBA
- PHETA2 (PH domain containing endocytic trafficking adaptor 2): involved in, IBA; IEA

Genes annotated directly: involved in, IEA (11):
AKTIP, BLOC1S6, DNAJC13, EXOC8, HOOK1, HOOK2, PHETA1, RAB22A, RNF26, UBR4, WASHC4

Genes annotated directly: involved in, IBA (4):
- PI4K2B (phosphatidylinositol 4-kinase type 2 beta)
- VPS11 (VPS11 core subunit of CORVET and HOPS complexes)
- USP50 (ubiquitin specific peptidase 50)
- ANXA8L1 (annexin A8-like 1)

Genes annotated directly: involved in, ISS (4):
HOOK3, LAMTOR1, LAPTM4B, SNX10

Further genes annotated to more specific terms (12):
- RILP (Rab interacting lysosomal protein)
- RNASEK (ribonuclease K)
- SNF8 (SNF8 subunit of ESCRT-II)
- SNX1 (sorting nexin 1)
- STAM (signal transducing adaptor molecule)
- STAM2 (signal transducing adaptor molecule 2)
- TMCC1 (transmembrane and coiled-coil domain family 1)
- TMEM9 (transmembrane protein 9)
- VPS37B (VPS37B subunit of ESCRT-I)
- VPS37C (VPS37C subunit of ESCRT-I)
- VPS4A (vacuolar protein sorting 4 homolog A)
- VPS4B (vacuolar protein sorting 4 homolog B)

GO term: endosome organization
A process that is carried out at the cellular level which results in the assembly, arrangement of constituent parts, or disassembly of endosomes.
Identifier: GO:0007032
Synonyms: endosome organisation
Parent terms: is a vesicle organization; part of endomembrane system organization
Child terms with annotated genes: multivesicular body organization (7); endosomal lumen acidification (2); intralumenal vesicle formation (1); endosome membrane tubulation (2)
